Proliferative Diabetic Retinopathy
Homo sapiens, miEAA, HMDD precursor

microRNAs (4):
hsa-mir-1179, hsa-mir-181c, hsa-mir-21, hsa-mir-2113
